Organism: Homo sapiens
Source: Enrichr library Cancer Cell Line Encyclopedia
Set type: genes highly expressed in a cancer cell line relative to other lines
Resource: https://portals.broadinstitute.org/ccle/home

Genes (84):
- ABCG5 (ATP binding cassette subfamily G member 5)
- ACADL (acyl-CoA dehydrogenase long chain)
- ALG1 (ALG1 chitobiosyldiphosphodolichol beta-mannosyltransferase)
- BOC (BOC cell adhesion associated, oncogene regulated)
- CALCRL (calcitonin receptor like receptor)
- CALY (calcyon neuron specific vesicular protein)
- CCDC146 (coiled-coil domain containing 146)
- CCDC178 (coiled-coil domain containing 178)
- CCKBR (cholecystokinin B receptor)
- CDH12 (cadherin 12)
- CELSR1 (cadherin EGF LAG seven-pass G-type receptor 1)
- CILP (cartilage intermediate layer protein)
- CIMAP3 (ciliary microtubule associated protein 3)
- COL9A2 (collagen type IX alpha 2 chain)
- CSPG5 (chondroitin sulfate proteoglycan 5)
- DENR (density regulated re-initiation and release factor)
- DMRT3 (doublesex and mab-3 related transcription factor 3)
- DOK7 (docking protein 7)
- DRC12 (dynein regulatory complex subunit 12 homolog)
- EGFL6 (EGF like domain multiple 6)
- EMX2 (empty spiracles homeobox 2)
- ERFE (erythroferrone)
- ESPN (espin)
- ETNPPL (ethanolamine-phosphate phospho-lyase)
- FAT2 (FAT atypical cadherin 2)
- FBXL17 (F-box and leucine rich repeat protein 17)
- FGF18 (fibroblast growth factor 18)
- FMR1NB (FMR1 neighbor)
- FOLH1 (folate hydrolase 1)
- FUT9 (fucosyltransferase 9)
- FYB2 (FYN binding protein 2)
- GASK1A (golgi associated kinase 1A)
- GLIS3-AS1 (GLIS3 antisense RNA 1)
- HAPLN3 (hyaluronan and proteoglycan link protein 3)
- HNRNPL (heterogeneous nuclear ribonucleoprotein L)
- IL1R2 (interleukin 1 receptor type 2)
- IP6K3 (inositol hexakisphosphate kinase 3)
- KLHL1 (kelch like family member 1)
- KLHL14 (kelch like family member 14)
- KRTAP2-1 (keratin associated protein 2-1)
- KRTAP2-2 (keratin associated protein 2-2)
- LINC01465 (long independently transcribed non-coding RNA 1465)
- LOC100506730 (uncharacterized LOC100506730)
- LOC100507218
- LOC400655
- LOC727924
- LRAT (lecithin retinol acyltransferase)
- MAL (mal, T cell differentiation protein (MAL blood group))
- MCF2 (MCF.2 cell line derived transforming sequence)
- MEOX1 (mesenchyme homeobox 1)
- MFSD6L (major facilitator superfamily domain containing 6 like)
- MIR99AHG (mir-99a-let-7c cluster host gene)
- MISO1 (mitochondrial inner membrane subdomain organizer 1)
- MSX1 (msh homeobox 1)
- NRG4 (neuregulin 4)
- PCDH20 (protocadherin 20)
- PCDHB15 (protocadherin beta 15)
- PCDHGA10 (protocadherin gamma subfamily A, 10)
- PDGFRL (platelet derived growth factor receptor like)
- PHF2P1 (PHD finger protein 2 pseudogene 1)
- PLA2G3 (phospholipase A2 group III)
- PRIMA1 (proline rich membrane anchor 1)
- PTCHD1 (patched domain containing 1)
- PTPRJ (protein tyrosine phosphatase receptor type J)
- RAB12 (RAB12, member RAS oncogene family)
- RBP2 (retinol binding protein 2)
- RD3 (RD3 regulator of GUCY2D)
- RHEX (regulator of hemoglobinization and erythroid cell expansion)
- SHISA3 (shisa family member 3)
- SLC27A6 (solute carrier family 27 member 6)
- SLC34A2 (solute carrier family 34 member 2)
- SLC48A1 (solute carrier family 48 member 1)
- SLC6A12 (solute carrier family 6 member 12)
- SMR3B (submaxillary gland androgen regulated protein 3B)
- SOX17 (SRY-box transcription factor 17)
- STK31 (serine/threonine kinase 31)
- STX18 (syntaxin 18)
- TMEM120B (transmembrane protein 120B)
- TMEM178A (transmembrane protein 178A)
- TPTE (transmembrane phosphatase with tensin homology)
- TRIL (TLR4 interactor with leucine rich repeats)
- UCP1 (uncoupling protein 1)
- ZBBX (zinc finger B-box domain containing)
- ZNF286A (zinc finger protein 286A)

Gene list: ISHIKAWAHERAKLIO02ER ENDOMETRIUM
